Organism: Caenorhabditis elegans
Source: Gene Ontology annotations
Aspect: molecular function
Evidence codes: IBA biological aspect of ancestor

Genes annotated directly: enables, IBA (4):
hpo-13, R08F11.1, klo-1, klo-2

GO term: beta-glucosidase activity
Catalysis of the hydrolysis of terminal, non-reducing beta-D-glucose residues with release of beta-D-glucose.
Identifier: GO:0008422
Synonyms: beta-D-glucosidase activity; beta-glucoside glucohydrolase activity
Parent terms: is a glucosidase activity
